Kinase: PRKAA2 (protein kinase AMP-activated catalytic subunit alpha 2)
Organism: Homo sapiens
Source: KEA3, prePPI library
Content: binding partners predicted by PrePPI

Interacting proteins (734):
SIN3A, AKT3, RPS6KC1, SPTBN1, EPB41L5, PPP1R16A, ALK, SOCS1, STAT5B, DNAJB4, GABRA6, SLC35C1, EEF1A2, CRH, STK39, MAST4, NPC1L1, TUBB4A, MLF2, RAD23B, SIK3, CSNK2B, CROT, RAF1, STXBP3,
CDK8, ANKRD13C, MAST2, GPD1L, CREBBP, CSNK1A1, LEF1, CLK1, MATK, RBL2, PDP2, GNAL, PCBD2, GYS1, PFKP, PCBP2, PRKACB, KCTD1, TLK1, ALDOC, GNAO1, ETFDH, CHRNA5, MAP4K3, ROR1,
VPS52, IL10, PLK1, HSP90AA1, PRKACA, FASN, CAB39, DCAF7, SKI, SORL1, EIF2AK3, BCHE, TRRAP, PRKCZ, ALDH2, SMPD1, NEK10, SOCS3, ROR2, STK25, GNAT3, NPM1, MAP3K21, GHR, SRPK1,
TAOK2, INSR, PAK3, PTK2, SNCA, HMBOX1, WDTC1, DCLRE1C, STK31, HCK, MTMR7, ACBD3, PRKAA2, HDAC1, HSD17B4, TESK2, PPP1R12A, NR1H3, ABL1, PSKH1, TEK, VLDLR, SC5D, RAD51, GRK1,
SYK, SLC6A1, MAP3K8, BMPR2, DCC, SCAP, NECAB2, RARA, MBTPS2, ARPP19, HNF4A, CSNK1D, YWHAE, MSTN, PPP5C, TRIB3, RPS6, VDAC2, PRKCI, TACR3, MYOZ1, PRKCE, CDS1, YWHAZ, PIK3R1,
JUP, RB1, TNK2, RTN4, CFTR, LDLR, ESR1, EZR, PRKAR1A, TBL1XR1, PRKCB, ACOX1, CDK19, DRD3, UCP3, PAK1, PARP1, LEP, LRRK2, CASP8, HRAS, ERBB3, PTK2B, RPS6KA6, HOMEZ,
PRKG2, CCNA2, CHRNA4, PDGFRA, BCL2, CHRNA3, GSK3B, SREBF1, ULK1, SBK1, L3MBTL3, NR5A2, PRKAR2A, PPP1CA, H1-0, PDK3, PBXIP1, HSPA4, KRT31, NEK4, PIK3C2B, TUBB, PAK2, TGFBR1, NEK6,
DNAJB1, PHKG1, PAK6, PAFAH1B1, PRKCH, CHUK, NUTM1, PRKAG2, FYN, WNK2, MTOR, ASB4, HSPA6, CCNC, NSDHL, MAPK11, CSNK1G1, PSMD11, CAB39L, ACACA, KCNH6, PNCK, UBC, P2RY2, AR,
CAMKK2, PPARA, PPP3CA, LIAS, VAV3, HNRNPR, UBE2I, PRKD1, APOB, TUBB4B, PDSS2, CDKN1A, GSS, SNW1, PIK3CA, MAP3K13, CCNY, RYR1, TSSK6, MVK, GRK7, ZNF397, CSNK2A1, TSSK2, MTMR6,
USP10, HDAC3, CCNYL1, PLK3, CCND2, STK11, OXTR, FLCN, IKBKE, ZBTB8A, GYG1, SNX17, ULK4, MAPK6, PEBP1, GRK4, VRK1, GNB4, CDK2, TAC1, TAOK1, NLE1, PPP1CB, GSK3A, SFN,
AMPD2, MGST1, CAD, AURKA, PPP3R1, GLI1, PLA2G6, GCHFR, SRPK2, TRIB1, MSN, G6PD, NUAK2, BRAF, RYR2, LATS2, BIRC3, GNB5, BAIAP2L1, ROCK1, PARVA, PPARD, PTEN, RBL1, AGT,
GAB1, SEH1L, GRB10, TMOD1, CAMK1D, PKN3, KALRN, PARS2, PLD1, SRC, PRKD2, DAPK2, MAPK3, GLRB, SKIL, UBE2N, FABP1, STAT3, RYK, DYRK1B, ABI2, ADORA2A, NR1H2, PFKFB1, SLC25A20,
NEK3, MASTL, SCUBE3, TBL1Y, CCNG2, SLC1A3, CUBN, SMAD1, SACM1L, DAPK3, BCAR1, SNRK, PRKCD, MARK3, CHRNB2, CDK7, DCLK3, VHL, PDPK1, LMTK2, EPM2A, HIPK4, ERG28, FADD, MAP2K3,
SUPT16H, SQLE, ELP2, CDK20, MAP4K4, CCND1, INPPL1, TCF4, KIFC3, DNAJA2, AMPD1, IRAK1, SEPTIN7, PRKCQ, TSC22D4, UQCRH, RBPMS, PIM3, CCNE1, MAS1, MAST3, FDFT1, PLS3, RAD23A, OSBPL1A,
CAMKK1, GFPT1, PCK1, MYH7, NIPSNAP1, MYH8, IRS1, MARK2, WDR59, CYB5R3, NUAK1, PAK4, ITGA2, CHRNB4, RPS6KA4, UBE2B, GRK6, BIRC2, KCNH7, TRIP6, UBE2NL, PLRG1, ANGPT2, TFAP2A, CPT2,
MAPKAPK5, PTGES3, FDPS, STAT5A, PDP1, AKT2, HDAC2, IGF1R, BCL10, GRK2, GPAM, DLAT, CAMK2A, CDK9, SPTAN1, CASK, PRKAR2B, STK4, DAPK1, JAK2, ULK3, CCNYL3, PBX1, CCNA1, RPS8,
NR1I2, PPP1CC, CCNB1, CAMK1, EIF3I, UHMK1, LIMK1, DYRK1A, SEC14L2, MAP3K6, ALG9, CNBP, ELP3, MAPK12, CEP170B, WWP1, PSKH2, LEPR, CCNT1, NLGN1, PFKFB3, CTNNB1, BAIAP2, DFFA, CSNK1G3,
PPP2R5C, FNIP1, APPBP2, RXRA, RB1CC1, PEX7, PPARGC1A, SMARCD3, RWDD1, GABBR1, MAP3K15, TNFRSF1A, HR, SDC2, HNRNPK, PEX5, RPS6KA3, LNX1, ERBB2, MARK4, PIK3CG, PEMT, PCSK1, FA2H, PRKACG,
NEK11, ASB15, HMGCS2, THRA, CAMKV, SOD2, STK36, TLE5, C19orf47, ACTR8, PKN2, TCP1, MAP3K3, TERF1, CAMK2G, MYH2, EP300, KRTAP10-3, NFKB1, TPI1, ACSL1, GNAS, SMAD3, AGL, MAP3K20,
PRKAB1, MAPKAPK3, STK33, CSK, FRK, GFI1, IRS2, VDR, KCND2, MAP4K2, BRCA1, ILK, MRE11, STIM1, MMS19, CHAF1B, DPYSL2, CIT, NOTCH1, NIM1K, LIMK2, CDKL2, STK32C, PRKX, DGCR8,
MAP2K7, RPS16, TARS1, G3BP1, CDK4, CHEK1, ABAT, NR3C1, DDR2, PPP3CB, CHRNB1, PIM1, MAPK8, KCNH2, YWHAB, PDHA1, MARK1, PPM1A, ARRB2, AURKC, MAP2K6, GGPS1, ACSL3, TSC1, MAPK8IP1,
CDK13, SGK3, CCT6A, EGFR, RPS4X, SH2B2, CDS2, PLPPR4, NEDD4L, RPS6KB2, DCLK2, ADIPOR1, CSNK2A3, SHC1, CCNG1, NBR1, PEX2, ACAA2, SUMO1, SH3PXD2A, CDKL3, TRAF2, MLXIPL, STUB1, GNB3,
OPRM1, HADHA, PCBD1, SRR, NR4A2, ATP1A1, CDK1, PPP6C, PDSS1, ACAA1, FKBP4, USP22, PIK3R3, PIK3C2A, NR1H4, FOS, PHKG2, GNB1, TCEA3, PKM, PRKCG, NLK, CPT1B, RELA, LDLRAP1,
OCRL, SEPTIN9, NR5A1, DRD1, VCP, ACACB, MAP3K11, DYRK3, NOTCH4, MYH4, STIM2, DNAJA1, PPP2R1A, AKT1, SIK2, CCND3, CDK5, TBL1X, RPL19, MAPK13, SET, UQCRC1, HSP90AB1, CSNK1E, GRK5,
PIM2, PMVK, ITPR3, STK24, ATG16L1, PFKFB2, RPTOR, PLK2, PPM1F, PFKM, MAP3K2, EIF2AK4, ACADL, PRKAB2, AIMP2, HDLBP, DUSP26, PPARG, BMPR1B, PDGFRB, CAPZA1, MSMO1, CSNK2A2, CDK5R1, PIK3CB,
BRSK1, VAV2, SPEG, STRADA, MTMR8, RPS6KB1, RFX6, NEK8, SIK1, PEX13, KIF24, CDK11B, AKAP5, HNRNPA2B1, SMC1A, PDK1, HSPH1, TP53, PPM1E, CAV1, FKBP5, APOA1, BRSK2, LYN, TUBB2A,
PPP2CA, YES1, PRKAG3, CYP51A1, TACR1, SORBS1, MAP3K5, YWHAQ, GRB14, PPP2R5A, PSMD1, STK3, PIK3C2G, GRM2, CAMK2D, STK38, DRD2, ATP1B1, RPS6KA5, PTPN11, YWHAG, NR0B2, RPS6KA1, PRKAA1, MAPK1,
NOTCH2NLA, MAPK14, NEK9, ARAF, SLC35A3, OXSR1, PRKAG1, RPS6KA2, MAP4K1, TSC2, STRADB, NAP1L1, HMGCR, CAPZA2, ACADVL, NAP1L4, MAP4K5, MAPK8IP3, PRKAR1B, MAP3K7, PRKG1, C1QTNF2, ERN1, MLYCD, CPT1A,
LATS1, EEF2K, FGFR1, PKN1, RAB6C, TRPV5, MAP3K1, IDE, YWHAH, NONO, USHBP1, STAT1, CDH2, STK38L, MAP2K1, CDC42BPG, PRKCA, BCL2L1, HSPA5, NRAP, HACD3, HSPA8, GNB2, CCL2, SLC35A2,
ULK2, SLC25A5, DHCR24, CCNB1IP1, GRB2, DYRK2, AMOT, CRAT, BGLAP
